Gene list: GTEx Liver 20-29 vs 60-69
Species: Homo sapiens
Database: Enrichr library GTEx Aging Signatures 2021
Set type: genes differentially expressed between older and younger samples
Resource: https://gtexportal.org/

Up-regulated or higher (250):
PRSS1, MAB21L4, CCL19, SULT1E1, FOXN4, SLC25A36P1, C10orf71, ADRA1A, LINC02538, GLP2R, ADH4, PTPRQ, ASPA, LOC100506725, SLITRK6, AOC1, LOC100131465, SLC6A12-AS1, C14orf180, ZIC1, AZGP1P2, DUXAP8, SULT2A1, GH1, LINC01484,
CFAP74, TERLR1, IFNG, UTY, LIPF, CMA1, DRD1, TAT-AS1, MAS1L, LOC100422398, PGC, TMEM105, CAPN12, PRAMEF10, NOL4, ASPN, RN7SL605P, GBP7, SST, SEC14L3, CT75, GLYAT, CELF3, LOC101927745, RFPL4AL1,
KLK2, FAM238C, FAM99A, LINC00402, CLVS1, LOC100422024, CBLN4, KCNJ4, ERBB4, RORB, SCN7A, SLC22A10, RHBG, CGA, LOC284788, TMEM132C, LOC339260, VIPR1, TPSAB1, CASP16P, BHLHE22, MUSK, PTCHD4, C1QTNF7, LINC01018,
COL6A6, SLC5A12, LRCOL1, GOLGA6B, GABRP, PGA3, HMGCLL1, USH2A, CLEC4F, HNF4A-AS1, PURPL, FAM9B, VN1R51P, IAPP, POU6F2, RFPL4A, ARID3C, EPHA6, RHEX, COLEC10, ANXA13, LINC01093, LINC01942, OMD, ADGRG7,
LRRC36, LINC01612, GDNF, PHACTR3, ACOT12, LOC101928858, GSTA2, FOLH1B, GLOD5, F11-AS1, YBX2, CYP4X1, MOGAT2, LINC02027, TPSD1, C1QL2, KCNK17, XKR4, RAD51AP2, GAS2L1P2, AQP6, GPR174, HAVCR1P1, LGSN, AGBL2,
PAX2, USP9Y, SLED1, FGF17, ANGPT4, ZSCAN23, CNTN1, RGPD1, SLC38A11, LINC01625, UGT2A1, CYP3A43, RNASE13, LINC02367, RPS4Y1, GXYLT1P6, OLFML1, LINC02565, TBC1D3L, LRRTM1, SCARA5, HAO2, LRRN3, LOC158434, KCNMA1-AS1,
ZBTB20-AS1, LOC100128317, MMP23A, LINC00885, DDX3Y, MALT1-AS1, LINC01558, TRIM73, STPG3, ASB4, RANBP3L, ESRRG, SERTM2, COL9A1, RBBP8NL, GSTA1, NLGN4Y, MS4A2, LINC02499, KDM5D, LINC01780, GRIK3, SPATA21, TMEM130, USP32P1,
LINC01979, KC6, SFTPA2, LOC105377267, CIMIP2A, ST6GALNAC5, ACSM2A, CDK15, PLD5, PENK, LRRTM4, MIR4500HG, CPA3, LINC00870, RD3L, RNU1-70P, TTTY14, RPS7P14, KCNA2, GRIP2, RPSAP72, PRL, EPHA10, HEPACAM, KDM8,
KCNJ16, ATOH7, LINC01152, PTGDS, EDAR, SLC34A1, IGSF1, TPPP2, LOC101928565, FREM2, TXLNGY, MALRD1, FREM1, CPA1, UGT3A2, ZIC4, MAPT-IT1, CCDC162P, LINC01978, MGC27382, MYO3A, SLC6A13, SMUG1P1, CD160, RSPO1,
RERGL, GABRG1, KLK3, DBH-AS1, ACNATP, CELA3A, HORMAD2, STPG3-AS1, DGKK, ERICH3, DSG1, XAGE3, QRSL1P1, SLITRK2, ANKRD20A1, GPR20, SLC5A9, TEX101, CYP7A1, PLAAT2, TARID, CYP4Z1, LINC02139, HAPLN4, AQP4

Down-regulated or lower (250):
CLEC5A, FGF19, AHNAK2, LILRA4, LOC644135, NOS3, CD93, SIGLEC14, KCNS1, LINC01565, SNORD83A, CD300E, FOLR3, CPLX4, MAFA, NXPH4, MMP10, RAB3B, SERPINB2, LILRB2, DEFA4, RNF148, SLC11A1, TEAD4, MYBPC3,
MCEMP1, MUC2, SLC7A11, CYTOR, MUC13, CD177, CSF3, HPSE, C1QC, ACKR3, DMBT1, IL10, FAM110D, H1-5, NCKAP5-AS2, FGF23, SLCO4A1, GATD3, RHCG, TNIP3, C11orf91, CRCT1, SERPINB1, IFITM9P, DHDH,
FPR1, ST6GALNAC4, CCL11, TNFRSF12A, TUBB6, OLFML2B, ELANE, DKK1, TCN1, PPP1R26P1, LIF, RETN, PLA2G2C, EVA1A-AS, CHST6, CEBPE, FOSL1, SLC7A5P1, S100A12, AREG, FZD9, CD163, IL20, DUSP5, SEMA6B,
POLRMTP1, STC2, LILRA5, C2CD4A, LAMC2, S100A8, LTF, IL33R, CCL8, ERFE, ULBP1, LOC101928093, TFPI2, GPS2P1, COXFA4L3, SPHK1, SH2D5, CD209, LCN2, NFE2, H2BC8, ALPK3, PRTN3, LOC100506178, NETO2,
AZU1, RNASE3, NPTX2, CCL20, HES2, OLFM4, DIPK1C, ANKRD33, FPR2, CD300C, PLA2G4D, IL6, TNFAIP6, NEFM, SOCS3, SLC7A1, HCG20, IL11, ELOVL3, MS4A6E, CCDC177, ICAM1, HSPA5P1, SMOX, LRRC25,
SNORA73A, SOCS3-DT, TREML3P, MTHFD1L, CCL7, SLC22A31, HMOX1, C2CD4B, TM4SF1, SOCS1, S100A9, MAB21L3, CALCA, MMP9, LEP, LINC01303, JPH1, HAVCR1, MMP8, PRG3, LYPD5, MS4A4A, TUBB3, TMEM233, CIDEC,
CLCF1, SLC38A8, NPPB, DHRS9, CCK, MIR223HG, LYVE1, SLCO5A1, AKAP12, CSNK2A3, FAM177B, CEACAM8, MMP3, ANKRD22, SIGLEC12, HPDL, YAP1P1, ADM, LOC100421620, PTX3, PGLYRP1, ECEL1, MPO, DIO3, ARC,
KLHDC7B, ERVMER34-1, CD68, GRK7, ARL14, H2AC19, CATSPERB, LOC400627, RELT, SERPINE1, CRYBA4, S100P, MARCO, FCAR, PLA2G4E, IL1B, MAP1LC3B2, STEAP1B, FCGR1A, S100A3, CRLF2, SMCP, DMBX1, MIR4435-2HG, PCDH17,
ZNF469, TUBA1C, KPNA7, ITGB3, SHISA8, RNASE2, HSPA6, BHLHA15, GPR84, RN7SL600P, CLEC4D, SLC43A2, PHLDA2, GYPB, TRIM40, KRT16P3, NLRP3, LUCAT1, LOC117779438, ULBP2, AGAP1-IT1, LILRA6, MSR1, LOC102724354, LDC1P,
SBK3, PRG4, CCR1, LINC00887, TAFA4, IRF4, SMIM32, IL33, SERPINA2, LINC00520, KLF1, MMP1, HIF1A-AS3, TIMP1, XIST, FJX1, GPR3, IL2RA, TRPM6, GALR2, PWP2, CR1, MGC12916, SYN1, RPL21P60
